microRNA set: mir-1784
Organism: Gallus gallus
Source: miEAA, miRBase Family precursor

microRNAs (1):
- gga-mir-1784
